Organism: Homo sapiens
Source: Enrichr library DisGeNET
Set type: genes associated with a disease
Resource: https://www.disgenet.org

Genes (115):
- ACE (angiotensin I converting enzyme)
- ADRB2 (adrenoceptor beta 2)
- BRD4 (bromodomain containing 4)
- CAMP (cathelicidin antimicrobial peptide)
- CASP1 (caspase 1)
- CCL2 (C-C motif chemokine ligand 2)
- CCL5 (C-C motif chemokine ligand 5)
- CCR1 (C-C motif chemokine receptor 1)
- CD274 (CD274 molecule)
- CD80 (CD80 molecule)
- CDK9 (cyclin dependent kinase 9)
- CFTR (CF transmembrane conductance regulator)
- CLCA1 (chloride channel accessory 1)
- CX3CR1 (C-X3-C motif chemokine receptor 1)
- CXCL10 (C-X-C motif chemokine ligand 10)
- CXCL8 (C-X-C motif chemokine ligand 8)
- CXCR2 (C-X-C motif chemokine receptor 2)
- CXCR4 (C-X-C motif chemokine receptor 4)
- DCP1B (decapping mRNA 1B)
- EBI3 (Epstein-Barr virus induced 3)
- EIF2AK2 (eukaryotic translation initiation factor 2 alpha kinase 2)
- FAS (Fas cell surface death receptor)
- FCGR3A (Fc gamma receptor IIIa)
- FCGR3B (Fc gamma receptor IIIb)
- G3BP1 (G3BP stress granule assembly factor 1)
- HLA-C (major histocompatibility complex, class I, C)
- HLA-DPB1 (major histocompatibility complex, class II, DP beta 1)
- HSH2D (hematopoietic SH2 domain containing)
- ICAM1 (intercellular adhesion molecule 1)
- IFIH1 (interferon induced with helicase C domain 1)
- IFIT2 (interferon induced protein with tetratricopeptide repeats 2)
- IFITM1 (interferon induced transmembrane protein 1)
- IFNA1 (interferon alpha 1)
- IFNA13 (interferon alpha 13)
- IFNG (interferon gamma)
- IKBKG (inhibitor of nuclear factor kappa B kinase regulatory subunit gamma)
- IL10 (interleukin 10)
- IL13 (interleukin 13)
- IL17A (interleukin 17A)
- IL18R1 (interleukin 18 receptor 1)
- IL1B (interleukin 1 beta)
- IL2 (interleukin 2)
- IL3 (interleukin 3)
- IL4 (interleukin 4)
- IL4R (interleukin 4 receptor)
- IL5 (interleukin 5)
- IL6 (interleukin 6)
- IL9 (interleukin 9)
- IRF1 (interferon regulatory factor 1)
- IRF3 (interferon regulatory factor 3)
- ISG15 (ISG15 ubiquitin like modifier)
- ISYNA1 (inositol-3-phosphate synthase 1)
- ITGAX (integrin subunit alpha X)
- IVNS1ABP (influenza virus NS1A binding protein)
- KRT17 (keratin 17)
- MAVS (mitochondrial antiviral signaling protein)
- MICA (MHC class I polypeptide-related sequence A)
- MICB (MHC class I polypeptide-related sequence B)
- MIP (major intrinsic protein of lens fiber)
- MMP3 (matrix metallopeptidase 3)
- MT-CO2 (mitochondrially encoded cytochrome c oxidase II)
- MTOR (mechanistic target of rapamycin kinase)
- MUC1 (mucin 1, cell surface associated)
- MUC5AC (mucin 5AC, oligomeric mucus/gel-forming)
- MYD88 (MYD88 innate immune signal transduction adaptor)
- NCAM1 (neural cell adhesion molecule 1)
- NFKB1 (nuclear factor kappa B subunit 1)
- NFKBIA (NFKB inhibitor alpha)
- NGF (nerve growth factor)
- NGFR (nerve growth factor receptor)
- NLRC5 (NLR family CARD domain containing 5)
- NLRP3 (NLR family pyrin domain containing 3)
- NOS2 (nitric oxide synthase 2)
- NR3C1 (nuclear receptor subfamily 3 group C member 1)
- NTSR1 (neurotensin receptor 1)
- NUCLEOLIN (nucleolin multifunctional protein)
- OLFM4 (olfactomedin 4)
- OPRD1 (opioid receptor delta 1)
- PDCD1 (programmed cell death 1)
- PDE12 (phosphodiesterase 12)
- PDE4A (phosphodiesterase 4A)
- PKLR (pyruvate kinase L/R)
- PLAAT4 (phospholipase A and acyltransferase 4)
- PPARG (peroxisome proliferator activated receptor gamma)
- PTGS2 (prostaglandin-endoperoxide synthase 2)
- PTPN11 (protein tyrosine phosphatase non-receptor type 11)
- PYCARD (PYD and CARD domain containing)
- RAF1 (Raf-1 proto-oncogene, serine/threonine kinase)
- RIGI (RNA sensor RIG-I)
- RNASE3 (ribonuclease A family member 3)
- ROBO3 (roundabout guidance receptor 3)
- SARM1 (sterile alpha and TIR motif containing 1)
- SFTPA1 (surfactant protein A1)
- SFTPA2 (surfactant protein A2)
- SFTPC (surfactant protein C)
- SFTPD (surfactant protein D)
- SPP1 (secreted phosphoprotein 1)
- STAT1 (signal transducer and activator of transcription 1)
- STAT6 (signal transducer and activator of transcription 6)
- STS (steroid sulfatase)
- TAC1 (tachykinin precursor 1)
- TACR1 (tachykinin receptor 1)
- TAP1 (transporter 1, ATP binding cassette subfamily B member)
- TICAM1 (TIR domain containing adaptor molecule 1)
- TLR2 (toll like receptor 2)
- TLR3 (toll like receptor 3)
- TLR4 (toll like receptor 4)
- TLR9 (toll like receptor 9)
- TNF (tumor necrosis factor)
- TNFRSF10A (TNF receptor superfamily member 10a)
- TNFSF4 (TNF superfamily member 4)
- TRC-GCA24-1 (tRNA-Cys (GCA) 24-1)
- TRIM69 (tripartite motif containing 69)
- TSLP (thymic stromal lymphopoietin)
- VDR (vitamin D receptor)

Gene set: Respiratory Syncytial Virus Infections
